Organism: Homo sapiens
Source: HGNC gene groups

Members (5):
- GCK (glucokinase)
- HK1
- HK2
- HK3
- HKDC1

Gene group: Hexokinase family (HK)
Hexokinases phosphorylate a variety of hexose sugars, although their preferred substrate is glucose. GCK has a single hexokinase domain while the other family members have two hexokinase domains but only HK2 has been shown to have two active sites. References: PMID:20483211.
Identifier: HGNC group 3429
